Set: GOBP_NUCLEAR_MIGRATION
Species: Mus musculus
Database: MSigDB 2026.2.Mm, GO biological process
Description: nuclear migration
Exact source: GO:0007097

Members (36):
Actr1a, Actr1b, Cdc42, Cdc42bpa, Cep120, Clmn, Dctn1, Dctn2, Dock7, Dync1h1, Fhod1, Hhex, Hook3, Kif1a, Lmna, Lmnb1, Lmnb2, Myh10, Nherf1, Ntn1, Nudc, Pafah1b1, Pax6, Pcm1, Ptk2,
Slit1, Sun1, Sun2, Syne1, Syne2, Syne3, Tacc1, Tacc2, Tacc3, Tmem201, Trim58
